Organism: Sus scrofa
Source: Gene Ontology annotations
Aspect: biological process
Evidence codes: IBA biological aspect of ancestor; IEA electronic annotation

Genes annotated directly (2):
- ARCN1 (archain 1): involved in, IBA
- STK25 (serine/threonine kinase 25): involved in, IEA

Further genes annotated to more specific terms (6):
ARHGAP21, PDCD10, RIPOR1, TBCCD1, UVRAG, YWHAZ

GO term: Golgi localization
Any process in which the Golgi is transported to, and/or maintained in, a specific location within the cell.
Identifier: GO:0051645
Synonyms: establishment and maintenance of Golgi localization; Golgi apparatus localization; Golgi body localization; Golgi localisation
Parent terms: is a organelle localization
Child terms with annotated genes: establishment of Golgi localization (4); maintenance of Golgi location (3)
